MP:0003871 abnormal myelin sheath morphology
Mus musculus, Enrichr library MGI Mammalian Phenotype 2017

Set type: genes associated with a phenotype

Genes (46):
Abca2, Afg3l2, Apoe, Bace1, Canx, Cd86, Cers2, Clcn2, Cldn11, Cntf, Cntnap1, Dst, Erbin, Fgd4, Fig4, Gabbr1, Galc, Gan, Gpm6b, Hepacam, Hgs, Hspg2, L2hgdh, Lama4, Lepr,
Lgi4, Lpar5, Lpin1, Mlc1, Mpz, Mag, Psap, Nefm, Nfe2l2, Nrdc, Pla2g6, Plp1, Mbp, Pmp22, Qki, Sbf2, Scyl1, Slc12a6, Slc17a5, Tlr4, Zfp24
